# establishment of protein localization to mitochondrial membrane

Organism: Homo sapiens
Source: Harmonizome dataset GO Biological Process Annotations
Set type: biological process
Association: gene-biological process associations from curated gene annotations
Measurement: association by literature curation

The directed movement of a protein to a specific location in the mitochondrial membrane. (Gene Ontology, GO_0090151)

Genes (8):
TIMM9, HSPA4, TOMM22, NDUFA13, TIMM22, TIMM10, SAMM50, HSP90AA1

Link: http://amigo.geneontology.org/amigo/term/GO:0090151
